Organism: Mus musculus
Source: Mouse Genome Informatics, Mammalian Phenotype annotations of single-gene genotypes

Genes whose perturbation gives this phenotype (6):
- Mib1 (MIB E3 ubiquitin protein ligase 1): Mib1<tm1Kong>/Mib1<tm1Kong> PMID:16000382
- Adam10 (a disintegrin and metallopeptidase domain 10): Adam10<tm1Psa>/Adam10<tm1Psa> PMID:12354787
- Ovol2 (ovo like zinc finger 2): Ovol2<tm1Sito>/Ovol2<tm1Sito> PMID:17573777
- Ptprb (protein tyrosine phosphatase receptor type B): Ptprb<tm1Dgen>/Ptprb<tm1Dgen> PMID:16514057
- Pofut1 (protein O-fucosyltransferase 1): Pofut1<tm1Pst>/Pofut1<tm1Pst> PMID:12697902
- Poglut1 (protein O-glucosyltransferase 1): Poglut1<Gt(IST10323G11)Tigm>/Poglut1<Gt(IST10323G11)Tigm> PMID:21490058

Phenotype: absent intersomitic vessels
absence of the primary blood vessel sprouts that originate from the dorsal aorta and posterior cardinal vein and align dorsoventrally at the myotomal boundaries between somites
Identifier: MP:0012254
Synonyms: absent intersegmental vessels; absent intersomitic blood vessels; absent intersomitic vasculature; absent segmental vessels
Parent terms: is a abnormal intersomitic vessel morphology
